Organism: Bacillus subtilis 168
Source: iModulonDB, dataset nicolas
Method: independent component analysis of an RNA expression compendium
Expression variance explained: 0.21%

Member genes:
- yonB (BSU_21150): unknown [Function unknown]
- youA (BSU_21229): unknown

iModulon: Spβ-1 – SP-β Prophage 1 iModulon
Function: Temperature-responsive SP-beta prophage. Response to stressors such as cold and ethanol. Subset of  SPbeta Prophage 2.
Category: Mobile Genes
Overlap with the known regulon: precision 0%, recall 0%
